# chromatin looping

Organism: Xenopus tropicalis
Source: Gene Ontology annotations
Aspect: biological process
Evidence codes: IEA electronic annotation

A chromatin organization process that starts with the loading of an extrusion motor (by an SMC family complex) onto the chromatin, followed by chromatin extrusion that stops at loop anchoring sites on the chromosome.

Genes annotated directly (1):
- nipbl (NIPBL, cohesin loading factor): acts upstream of or within, IEA

Identifier: GO:0140588
Synonyms: chromatin loop assembly; DNA loop extrusion
Parent terms: is a chromatin organization
